Organism: Homo sapiens
Source: Human Phenotype Ontology gene annotations

Genes with this phenotype in their diseases (122):
- TRPS1 (transcriptional repressor GATA binding 1): trichorhinophalangeal syndrome, type III (OMIM:190351)
- CAMK2G (calcium/calmodulin dependent protein kinase II gamma): intellectual developmental disorder 59 (OMIM:618522, 1/1)
- PWRN1 (Prader-Willi region non-protein coding RNA 1): Prader-Willi syndrome (OMIM:176270, very frequent)
- MAPRE2 (microtubule associated protein RP/EB family member 2): skin creases, congenital symmetric circumferential, 2 (OMIM:616734, 1/4)
- KAT6B (lysine acetyltransferase 6B): Genitopatellar syndrome (ORPHA:85201, very frequent)
- FZD2 (frizzled class receptor 2): Autosomal dominant Robinow syndrome (ORPHA:3107, very frequent); Autosomal dominant omodysplasia (ORPHA:93328, occasional)
- CAMTA1 (calmodulin binding transcription activator 1): cerebellar dysfunction with variable cognitive and behavioral abnormalities (OMIM:614756, 1/3)
- SNORD116-1 (small nucleolar RNA, C/D box 116-1): Prader-Willi syndrome (OMIM:176270, very frequent)
- IHH (Indian hedgehog signaling molecule): Acrocapitofemoral dysplasia (ORPHA:63446, very frequent); acrocapitofemoral dysplasia (OMIM:607778); brachydactyly type A1 (OMIM:112500)
- BCR (BCR activator of RhoGEF and GTPase): Distal 22q11.2 microdeletion syndrome (ORPHA:261330, occasional)
- PTDSS1 (phosphatidylserine synthase 1): Lenz-Majewski hyperostotic dysplasia (ORPHA:2658, very frequent)
- MRPS28 (mitochondrial ribosomal protein S28): combined oxidative phosphorylation deficiency 47 (OMIM:618958, 1/1)
- RSPRY1 (ring finger and SPRY domain containing 1): Progressive spondyloepimetaphyseal dysplasia-short stature-short fourth metatarsals-intellectual disability syndrome (ORPHA:457395, frequent)
- HDAC6 (histone deacetylase 6): X-linked dominant chondrodysplasia, Chassaing-Lacombe type (ORPHA:163966, very frequent)
- WDR35 (WD repeat domain 35): Short rib-polydactyly syndrome, Verma-Naumoff type (ORPHA:93271, very frequent)
- IFT80 (intraflagellar transport 80): Short rib-polydactyly syndrome, Verma-Naumoff type (ORPHA:93271, very frequent)
- IGF1R (insulin like growth factor 1 receptor): Growth delay due to insulin-like growth factor I resistance (ORPHA:73273, frequent)
- RBPJ (recombination signal binding protein for immunoglobulin kappa J region): Adams-Oliver syndrome 3 (OMIM:614814, 1/6)
- NPAP1 (nuclear pore associated protein 1): Prader-Willi syndrome (OMIM:176270, very frequent)
- TONSL (tonsoku like, DNA repair protein): SPONASTRIME dysplasia (ORPHA:93357, occasional)
- LEF1 (lymphoid enhancer binding factor 1): Ectodermal dysplasia 17 with or without limb malformations (OMIM:621224, 2/12)
- WDR81 (WD repeat domain 81): cerebellar ataxia, impaired intellectual development, and dysequilibrium syndrome 2 (OMIM:610185)
- MSL3 (MSL complex subunit 3): Basilicata-Akhtar syndrome (OMIM:301032, 5/16)
- PUF60 (poly(U) binding splicing factor 60): Intellectual disability-cardiac anomalies-short stature-joint laxity syndrome (ORPHA:508498, occasional)
- DVL3 (dishevelled segment polarity protein 3): Autosomal dominant Robinow syndrome (ORPHA:3107, very frequent)
- FLNA (filamin A): Otopalatodigital syndrome type 1 (ORPHA:90650, frequent); Otopalatodigital syndrome type 2 (ORPHA:90652, frequent)
- KDM5C (lysine demethylase 5C): KDM5C-related syndromic X-linked intellectual disability (ORPHA:85279, occasional)
- DPM1 (dolichyl-phosphate mannosyltransferase subunit 1, catalytic): congenital disorder of glycosylation type 1E (OMIM:608799)
- RECQL4 (RecQ like helicase 4): Rothmund-Thomson syndrome type 2 (OMIM:268400)
- FBN1 (fibrillin 1): Acromicric dysplasia (ORPHA:969, very frequent); geleophysic dysplasia 2 (OMIM:614185, 19/19); Geleophysic dysplasia (ORPHA:2623, frequent); 1 more
- BHLHA9 (basic helix-loop-helix family member a9): Mesoaxial synostotic syndactyly with phalangeal reduction (ORPHA:157801, very frequent)
- TCF4 (transcription factor 4): Pitt-Hopkins syndrome (OMIM:610954, 1/6)
- PTH1R (parathyroid hormone 1 receptor): Eiken syndrome (ORPHA:79106, frequent)
- COL11A2 (collagen type XI alpha 2 chain): otospondylomegaepiphyseal dysplasia, autosomal recessive (OMIM:215150)
- TRIP11 (thyroid hormone receptor interactor 11): Odontochondrodysplasia (ORPHA:166272, very frequent); Achondrogenesis type 1A (ORPHA:93299, frequent)
- WAC (WW domain containing adaptor with coiled-coil): Facial dysmorphism-developmental delay-behavioral abnormalities syndrome due to WAC point mutation (ORPHA:466950, occasional)
- YY1AP1 (YY1 associated protein 1): Grange syndrome (ORPHA:79094, frequent)
- FGFR2 (fibroblast growth factor receptor 2): Pfeiffer syndrome type 1 (ORPHA:93258, frequent)
- SIL1 (SIL1 nucleotide exchange factor): Marinesco-Sjögren syndrome (ORPHA:559, frequent)
- FBXO11 (F-box protein 11): intellectual developmental disorder with dysmorphic facies and behavioral abnormalities (OMIM:618089, 1/20)
- HDAC4 (histone deacetylase 4): 2q37 microdeletion syndrome (ORPHA:1001, frequent)
- PRKAR1A (protein kinase cAMP-dependent type I regulatory subunit alpha): Acrodysostosis 1 with or without hormone resistance (OMIM:101800, 2/2)
- ERI1 (exoribonuclease 1): spondyloepimetaphyseal dysplasia, Guo-Campeau type (OMIM:620663, 1/1)
- SNHG14 (small nucleolar RNA host gene 14): Prader-Willi syndrome (OMIM:176270, very frequent)
- KDM4B (lysine demethylase 4B): intellectual developmental disorder, autosomal dominant 65 (OMIM:619320, 1/9)
- RNU4ATAC (RNA, U4atac small nuclear): Microcephalic osteodysplastic primordial dwarfism types I and III (ORPHA:2636, very frequent)
- ANTXR2 (ANTXR cell adhesion molecule 2): Infantile systemic hyalinosis (ORPHA:2176, very frequent)
- MAGEL2 (MAGE family member L2): Prader-Willi syndrome (OMIM:176270, very frequent)
- WNT5A (Wnt family member 5A): Autosomal dominant Robinow syndrome (ORPHA:3107, very frequent); autosomal dominant Robinow syndrome 1 (OMIM:180700)
- DYNC2H1 (dynein cytoplasmic 2 heavy chain 1): Short rib-polydactyly syndrome, Verma-Naumoff type (ORPHA:93271, very frequent)
- COG4 (component of oligomeric golgi complex 4): Microcephalic osteodysplastic dysplasia, Saul-Wilson type (ORPHA:85172, very frequent)
- GDF5 (growth differentiation factor 5): Multiple synostoses syndrome (ORPHA:3237, very frequent)
- MKRN3 (makorin ring finger protein 3): Prader-Willi syndrome (OMIM:176270, very frequent)
- COL2A1 (collagen type II alpha 1 chain): Platyspondylic dysplasia, Torrance type (ORPHA:85166, very frequent)
- FGF9 (fibroblast growth factor 9): Multiple synostoses syndrome (ORPHA:3237, very frequent)
- FGD1 (FYVE, RhoGEF and PH domain containing 1): Aarskog-Scott syndrome, X-linked (OMIM:305400, 11/11); Aarskog-Scott syndrome (ORPHA:915, very frequent)
- EVC (EvC ciliary complex subunit 1): acrofacial dysostosis, Weyers type (OMIM:193530)
- NOG (noggin): Multiple synostoses syndrome (ORPHA:3237, very frequent)
- TRPV4 (transient receptor potential cation channel subfamily V member 4): spondyloepiphyseal dysplasia Maroteaux type (OMIM:184095, 7/7)
- SNIP1 (Smad nuclear interacting protein 1): psychomotor retardation, epilepsy, and craniofacial dysmorphism (OMIM:614501, 18/35)
- DYNC2I1 (dynein 2 intermediate chain 1): Short rib-polydactyly syndrome, Verma-Naumoff type (ORPHA:93271, very frequent)
- GPC3 (glypican 3): Simpson-Golabi-Behmel syndrome type 1 (OMIM:312870, 1/6)
- KDM6B (lysine demethylase 6B): neurodevelopmental disorder with coarse facies and mild distal skeletal abnormalities (OMIM:618505, 3/3)
- GPX4 (glutathione peroxidase 4): Spondylometaphyseal dysplasia, Sedaghatian type (ORPHA:93317, very frequent)
- SMARCA2 (SWI/SNF related BAF chromatin remodeling complex subunit ATPase 2): Nicolaides-Baraitser syndrome (ORPHA:3051, very frequent)
- ADAMTS2 (ADAM metallopeptidase with thrombospondin type 1 motif 2): Dermatosparaxis Ehlers-Danlos syndrome (ORPHA:1901, frequent)
- DDR2 (discoidin domain receptor tyrosine kinase 2): spondyloepimetaphyseal dysplasia-short limb-abnormal calcification syndrome (OMIM:271665, 22/22)
- ATP7A (ATPase copper transporting alpha): Occipital horn syndrome (ORPHA:198, frequent)
- CCBE1 (collagen and calcium binding EGF domains 1): Hennekam lymphangiectasia-lymphedema syndrome 1 (OMIM:235510)
- TRIO (trio Rho guanine nucleotide exchange factor): Micrognathia-recurrent infections-behavioral abnormalities-mild intellectual disability syndrome (ORPHA:476126, occasional)
- COL11A1 (collagen type XI alpha 1 chain): fibrochondrogenesis 1 (OMIM:228520)
- GDF6 (growth differentiation factor 6): Multiple synostoses syndrome (ORPHA:3237, very frequent)
- CRKL (CRK like proto-oncogene, adaptor protein): Distal 22q11.2 microdeletion syndrome (ORPHA:261330, occasional)
- PWAR1 (Prader Willi/Angelman region RNA 1): Prader-Willi syndrome (OMIM:176270, very frequent)
- MEGF8 (multiple EGF like domains 8): Carpenter syndrome (ORPHA:65759, very frequent)
- ADAMTSL2 (ADAMTS like 2): Dermatosparaxis Ehlers-Danlos syndrome (ORPHA:1901, frequent); geleophysic dysplasia 1 (OMIM:231050); Geleophysic dysplasia (ORPHA:2623, frequent)
- DVL1 (dishevelled segment polarity protein 1): Autosomal dominant Robinow syndrome (ORPHA:3107, very frequent); autosomal dominant Robinow syndrome 1 (OMIM:180700)
- KCNJ2 (potassium inwardly rectifying channel subfamily J member 2): Andersen-Tawil syndrome (OMIM:170390)
- INPPL1 (inositol polyphosphate phosphatase like 1): opsismodysplasia (OMIM:258480, 9/9)
- PPP2R3C (protein phosphatase 2 regulatory subunit B''gamma): gonadal dysgenesis, dysmorphic facies, retinal dystrophy, and myopathy (OMIM:618419, 4/4)
- SIN3A (SIN3 transcription regulator family member A): chromosome 15q24 deletion syndrome (OMIM:613406)
- BRD4 (bromodomain containing 4): Cornelia de Lange syndrome 6 (OMIM:620568, 1/1)
- FGFR1 (fibroblast growth factor receptor 1): Pfeiffer syndrome type 1 (ORPHA:93258, frequent); osteoglophonic dysplasia (OMIM:166250)
- CHSY1 (chondroitin sulfate synthase 1): Temtamy preaxial brachydactyly syndrome (ORPHA:363417, occasional)
- TBCE (tubulin folding cofactor E): hypoparathyroidism-retardation-dysmorphism syndrome (OMIM:241410); autosomal recessive Kenny-Caffey syndrome (OMIM:244460)
- MKRN3-AS1 (MKRN3 antisense RNA 1): Prader-Willi syndrome (OMIM:176270, very frequent)
- ANKRD11 (ankyrin repeat domain 11): KBG syndrome (OMIM:148050, 7/7)
- KLHL15 (kelch like family member 15): intellectual developmental disorder, X-linked 103 (OMIM:300982, 1/1)
- ROR2 (ROR family WNT receptor 2): autosomal recessive Robinow syndrome (OMIM:268310, 19/22)
- CUL4B (cullin 4B): X-linked intellectual disability, Cabezas type (ORPHA:85293, very frequent)
- B3GLCT (beta 3-glucosyltransferase): Peters plus syndrome (OMIM:261540, 49/49)
- RAB3GAP2 (RAB3 GTPase activating non-catalytic protein subunit 2): Martsolf syndrome 1 (OMIM:212720)
- SCUBE3 (signal peptide, CUB domain and EGF like domain containing 3): short stature, facial dysmorphism, and skeletal anomalies with or without cardiac anomalies 2 (OMIM:619184, 12/15)
- LTBP3 (latent transforming growth factor beta binding protein 3): Acromicric dysplasia (ORPHA:969, very frequent); Geleophysic dysplasia (ORPHA:2623, frequent)
- HERC2 (HECT and RLD domain containing E3 ubiquitin protein ligase 2): Prader-Willi syndrome (OMIM:176270, very frequent)
- DYNC1H1 (dynein cytoplasmic 1 heavy chain 1): cortical dysplasia, complex, with other brain malformations 13 (OMIM:614563, 1/1)
- BGN (biglycan): X-linked spondyloepimetaphyseal dysplasia (OMIM:300106)
- PDGFRB (platelet derived growth factor receptor beta): acroosteolysis-keloid-like lesions-premature aging syndrome (OMIM:601812, 2/4)
- FGFR3 (fibroblast growth factor receptor 3): Muenke syndrome (ORPHA:53271, frequent)
- TBL1XR1 (TBL1X/Y related 1): Pierpont syndrome (OMIM:602342)
- CRLF1 (cytokine receptor like factor 1): Cold-induced sweating syndrome 1 (OMIM:272430)
- TMEM53 (transmembrane protein 53): craniotubular dysplasia, Ikegawa type (OMIM:619727, 1/5)
- SMAD4 (SMAD family member 4): Myhre syndrome (OMIM:139210, 12/12); Myhre syndrome (ORPHA:2588, very frequent)
- NAV3 (neuron navigator 3): neurodevelopmental disorder with poor or absent speech, dysmorphic facies, and behavioral abnormalities (OMIM:621182, 1/4)
- MBD5 (methyl-CpG binding domain protein 5): 2q23.1 microdeletion syndrome (ORPHA:228402, frequent); intellectual developmental disorder, autosomal dominant 1 (OMIM:156200, 1/2)
- RAI1 (retinoic acid induced 1): Smith-Magenis syndrome (OMIM:182290, frequent)
- RMRP (RNA component of mitochondrial RNA processing endoribonuclease): Cartilage-hair hypoplasia (ORPHA:175, very frequent); anauxetic dysplasia 1 (OMIM:607095, 2/2); cartilage-hair hypoplasia (OMIM:250250)
- ORC1 (origin recognition complex subunit 1): Meier-Gorlin syndrome 1 (OMIM:224690)
- MAP3K7 (mitogen-activated protein kinase kinase kinase 7): Cardiospondylocarpofacial syndrome (ORPHA:3238, very frequent)
- MAPK1 (mitogen-activated protein kinase 1): Distal 22q11.2 microdeletion syndrome (ORPHA:261330, occasional)
- COL9A2 (collagen type IX alpha 2 chain): epiphyseal dysplasia, multiple, 2 (OMIM:600204)
- SNORD115-1 (small nucleolar RNA, C/D box 115-1): Prader-Willi syndrome (OMIM:176270, very frequent)
- EVC2 (EvC ciliary complex subunit 2): acrofacial dysostosis, Weyers type (OMIM:193530)
- PIGL (phosphatidylinositol glycan anchor biosynthesis class L): CHIME syndrome (ORPHA:3474, frequent)
- NEK1 (NIMA related kinase 1): orofaciodigital syndrome II (OMIM:252100)
- HNRNPR (heterogeneous nuclear ribonucleoprotein R): neurodevelopmental disorder with dysmorphic facies and skeletal and brain abnormalities (OMIM:620073, 3/4)
- RAB23 (RAB23, member RAS oncogene family): Carpenter syndrome (ORPHA:65759, very frequent)
- KRAS (KRas proto-oncogene, GTPase): Oculoectodermal syndrome (ORPHA:3339, frequent)
- PIK3R1 (phosphoinositide-3-kinase regulatory subunit 1): SHORT syndrome (ORPHA:3163, occasional)
- DYNC2I2 (dynein 2 intermediate chain 2): Short rib-polydactyly syndrome, Verma-Naumoff type (ORPHA:93271, very frequent)
- LMNA (lamin A/C): Atypical Werner syndrome (ORPHA:79474, very frequent)
- SH3PXD2B (SH3 and PX domains 2B): Frank-Ter Haar syndrome (OMIM:249420, 11/16)

Phenotype: Short palm
Short palm.
Identifier: HP:0004279
Parent terms: is a Aplasia/hypoplasia involving bones of the hand; is a Abnormal palm morphology
